rno-miR-3585-3p
Rattus norvegicus, miRDB v6.0

Method: targets predicted by MirTarget, scored from 50 to 100; a score above 80 is most likely real

Predicted targets, score 80 to 90 (1):
- Gbf1 (golgi brefeldin A resistant guanine nucleotide exchange factor 1)
